MP:0001661 extended life span
Mus musculus, Enrichr library MGI Mammalian Phenotype 2017

Set type: genes associated with a phenotype

Genes (13):
Agrp, Apc, Ghr, Inha, Lepr, Maf1, Pink1, Pou1f1, Pparg, Shc1, Surf1, Uqcrfs1, Zmpste24
